Phenotype: abnormal T cell apoptosis
Species: Mus musculus
Database: Mouse Genome Informatics, Mammalian Phenotype annotations of single-gene genotypes
Description: change in the timing or the number of T cells undergoing programmed cell death
Identifier: MP:0006412
Synonyms: abnormal T lymphocyte apoptosis; abnormal T-cell apoptosis; abnormal T-lymphocyte apoptosis
Parent terms: is a abnormal apoptosis; is a abnormal T cell physiology
Child terms with annotated genes: increased T cell apoptosis (57); decreased T cell apoptosis (34); abnormal thymocyte apoptosis (45); abnormal activation-induced cell death of T cells (2)

Genes whose perturbation gives this phenotype (3):
- Il15ra (interleukin 15 receptor, alpha chain): Il15ra<tm1.1Nsl>/Il15ra<tm1.1Nsl> PMID:11777964
- Rcan1 (regulator of calcineurin 1): Rcan1<tm1Fmc>/Rcan1<tm1Fmc> PMID:12925851
- Tnfaip8l2 (tumor necrosis factor, alpha-induced protein 8-like 2): Tnfaip8l2<tm1Yhcn>/Tnfaip8l2<tm1Yhcn> PMID:18455983

Further genes annotated to more specific terms (90):
Gt(ROSA)26Sor Nhej1 Trp73 Bcl2l11 Birc6 Parl Rpl22 Cd274 Trp53 Ptprc Bmf Stat3 Lrrc8a Def6 Perp Klf13 Ing1 Twsg1 Dck Rorc Prkcq Tmem109 Gzmb Mdm4 Bcl2
Lcn2 Cd27 Rps27l Mapk9 Cd247 Pnp Chi3l1 Tnfrsf18 Ets1 Rnasel Slfn2 Coro1a Serpinb9 Usp4 Mapk8 Map2k3 Dnmt3b Mertk Stk38 Tnfrsf25 Mirc14 Traf2 Pknox1 Stub1 Nfkbia
Casp9 Ifnar1 Lect2 Dusp5 Faim Ripk1 Cd38 Dhx58 Cd3e Prf1 Map2k6 Fcmr St14 Ccdc86 Mdm2 Cops6 Lig4 Prkdc Pole3 Cyp11a1 Cd3g Notch1 Cdk6 Nr3c1 Havcr2
Runx1 Stk4 Rnf8 Braf Colgalt2 Copg1 Tpp2 Tle4 Dtx1 Rhoh Bcl11b Foxp3 Rap1gds1 Cd28 Cd44
